Transcription factor: TFCP2 (transcription factor CP2)
Species: Homo sapiens
Database: TFLink, small-scale evidence

Targets (10):
- TYMS (thymidylate synthetase): inferred by curator [TRRUST]; PMID 16973241, 29087512, 19622726
- SPP1 (secreted phosphoprotein 1): inferred by curator [TRRUST]; PMID 21703197, 29087512, 20404171
- GSK3B (glycogen synthase kinase 3 beta): inferred by curator [TRRUST]; PMID 16973241, 29087512
- FN1 (fibronectin 1): inferred by curator [ORegAnno]; PMID 25609232, 26578589
- FGA (fibrinogen alpha chain): inferred by curator [TRRUST]; PMID 10455131, 29087512
- PAX6 (paired box 6): inferred by curator [TRRUST]; PMID 29087512, 11574690
- A2M (alpha-2-macroglobulin): inferred by curator [TRRUST]; PMID 10455131, 29087512
- TF (transferrin): chromatin immunoprecipitation assay, electrophoretic mobility shift assay, inferred by curator [HTRI, TRRUST]; PMID 20796026, 29087512, 22900683
- WT1 (WT1 transcription factor): inferred by curator [TRRUST]; PMID 10455131, 29087512
- SRY (sex determining region Y): inferred by curator [TRRUST]; PMID 19902333, 29087512
